CASZ1 (castor zinc finger 1)
Homo sapiens, ChEA3, ARCHS4 co-expression library

Content: the 300 genes whose expression follows the factor's most closely across public RNA-seq samples

Co-expressed genes (300):
CDC42BPG, MYH14, NHSL3, TMPRSS2, WNK2, SLC44A4, EVPL, TACC2, JUP, RERE, PKP3, ATP2C2, KMT2D, NUMA1, PTPRF, GRHL2, BICDL2, CELSR1, ST14, EHF, TMC4, FOXA1, ZBTB7B, IMPG2, TRIM29,
B4GALNT3, TJP3, PLA2G4F, PLXNB2, OBSCN, KLK4, SACK1H, MARK2, SHROOM3, EPS8L2, EPN3, GOLGA2P7, CNOT12, KLF5, CPLX3, TCEA3, KIAA1671, TSPAN1, SIPA1L3, ESRP2, ITPR3, LRIT1, TNRC18, MLLT6, CWH43,
SLC45A3, JPH2, MAST2, TMEM184A, LDB3, MYO18A, ELMO3, SCNN1A, CEP170B, ARHGEF37, SEC16A, IFFO2, ARHGEF34P, PLEKHA7, NCOR2, EPPK1, TRPM4, GRK1, ACTN2, SPDEF, PLEKHS1, UNC45B, KIAA1217, EPS8L1, MS4A8,
MYOM1, PPP1R16A, BCAM, KLK2, ESRRA, UNC13B, KIF1C, DSP, SLC22A23, SMYD1, NEURL1B, SVIL, KATNIP, ARHGEF5, FXYD3, PROM2, CACNG6, NFIC, ETV3L, PRR12, PNPLA7, CDH1, ANO7, AQP3, CAMSAP3,
RBBP8NL, TPH1, CGN, PPL, RAI1, PLXNB1, ERBB3, MYO15B, SPINT1, CDHR1, RBM47, RBM24, SPEG, HOMER2, CCDC78, TNNC1, ALPK3, SRRM2, WDTC1, MYO18B, LLGL2, SRL, HID1, PLCH2, CANT1,
CDS1, POF1B, ARHGEF16, TOM1L2, DUOX1, MKNK2, RXRA, MYH7, SYNPO2L, SH3GLB2, MLPH, LENG8, NFE2L1, STYXL2, PERM1, RAPGEFL1, CLIC5, RAB25, MYO5B, TCAP, CRACR2B, PCNX3, GNA11, ALDH3B2, ZNF750,
GAS2L2, DAB2IP, ADPRHL1, TRAK1, CLDN3, RYR1, CCDC85C, OGDH, ELF3, MLXIP, CSRP3, ALS2CL, VPS13D, SYNPO2, TRIM54, SERINC2, PKP1, FOXJ1, PERP, PKD1P1, ADCY6, ZBTB7C, HSPB7, MYL3, CTNND1,
CMYA5, ZMIZ2, IRX3, CNKSR1, LMOD2, HECTD4, PDLIM3, LRRC46, DDR1, CCDC17, PRRC2B, NRAP, PRR15L, TXLNB, FBRSL1, GNB3, WDR38, SPTBN2, ERGIC1, NFIX, CACNA1S, PPP1R12B, MUC1, MISP, FITM1,
SSH3, MYOM2, JAG2, ZSWIM8, SLC12A7, COX6A2, MAPK15, SRCAP, SEMA6C, DCDC2B, CYP4B1, LMAN1L, CD164L2, ATP2A2, ENO3, DES, GPD1L, ANO9, ABCA12, CYB561, CDC42BPB, CNNM4, RALGAPA2, CIMIP2B, CLDN7,
ST6GALNAC1, NKX3-1, ASB10, SMTNL2, TNNT3, PYGM, CIC, KDM4B, SMPX, CNGB3, SCNN1B, SCN4A, KDM2A, KLHL38, CLUH, MB, CFAP157, HR, CFAP73, FBRS, CAPS, SREBF1, RP1, CFAP45, DNM2,
AIPL1, TPPP3, RBP3, MYOM3, MYBPC1, CHD3, LSR, CDHR3, ACADVL, CKMT2, CASQ1, CALML5, LYPD3, FYCO1, OPLAH, TMEM63B, TNNI2, DNAI2, FASN, NWD1, ZNF664, MYOZ1, MROH1, PRPH2, DYRK1B,
ASB2, PACSIN3, MST1R, DVL1, SMTNL1, SYPL2, ABHD2, TSC2, CBLC, CLXN, NECTIN1, PTP4A3, MYBPC2, PGAM2, KMT2B, ECHDC2, STAC3, EEF1A2, REPIN1, RSPH1, MYOT, DMKN, SEMA3F, UBXN10, MAOA
